Organism: Mus musculus
Source: miEAA, miRPathDB GO Molecular function mature

microRNAs (1):
mmu-miR-3093-5p

microRNA set: GTP binding
